Organism: Homo sapiens
Source: Harmonizome dataset GO Biological Process Annotations 2025
Set type: biological process
Association: gene-biological process associations from curated gene annotations
Measurement: association by literature curation

Genes (19):
CREBBP, ECE1, GLI3, HDAC1, HDAC2, IHH, INTU, MAP3K20, MSX1, NOG, OSR1, OSR2, SALL1, SHH, TBX2, TBX3, TWIST1, WDPCP, WNT7A

Set: embryonic digit morphogenesis
The process, occurring in the embryo, by which the anatomical structures of the digit are generated and organized. A digit is one of the terminal divisions of an appendage, such as a finger or toe. (Gene Ontology, GO_0042733)
Link: http://amigo.geneontology.org/amigo/term/GO:0042733
